L-methionine biosynthetic process
Saccharomyces cerevisiae S288C, Gene Ontology annotations

The chemical reactions and pathways resulting in the formation of L-methionine, the L-enantiomer of (2S)-2-amino-4-(methylsulfanyl)butanoic acid.

Identifier: GO:0071265
Synonyms: L-methionine anabolism; L-methionine biosynthesis; L-methionine formation; L-methionine synthesis
Parent terms: is a sulfur amino acid biosynthetic process; is a L-methionine metabolic process; is a aspartate family amino acid biosynthetic process
Child terms with annotated genes: 'de novo' L-methionine biosynthetic process (3); L-methionine salvage (15)
Aspect: biological process
Evidence codes: IBA biological aspect of ancestor; IDA direct assay; IEA electronic annotation; IMP mutant phenotype; RCA reviewed computational analysis

Genes annotated directly (11):
- HOM2 (aspartate-semialdehyde dehydrogenase): involved in, IMP PMID:4380684; RCA
- HOM3 (aspartate kinase): involved in, RCA
- HOM6 (homoserine dehydrogenase): involved in, IDA PMID:11341914; IMP PMID:4380684; RCA
- MET12 (methylenetetrahydrofolate reductase (NAD(P)H) MET12): involved in, IBA
- MET13 (methylenetetrahydrofolate reductase (NAD(P)H) MET13): involved in, IMP PMID:10029993; IMP PMID:10600168; IBA
- MET17 (bifunctional cysteine synthase/O-acetylhomoserine aminocarboxypropyltransferase MET17): involved in, IMP PMID:1101032; RCA
- MET2 (homoserine O-acetyltransferase): involved in, IMP PMID:6035500; IBA; RCA
- MET22 (3'(2'),5'-bisphosphate nucleotidase): involved in, IMP PMID:8393782
- MET6 (5-methyltetrahydropteroyltriglutamate-homocysteine S-methyltransferase): involved in, IMP PMID:1101032; IBA; IEA; RCA
- MET7 (tetrahydrofolate synthase): involved in, RCA
- STR3 (cystathionine beta-lyase STR3): involved in, IMP PMID:10821189

Further genes annotated to more specific terms (15):
ADI1, ARO8, ARO9, BAT1, BAT2, HSU1, MDE1, MEU1, MRI1, SAM1, SAM2, SPE2, SPE3, SPE4, UTR4
